allergic rhinitis
Mus musculus, Rat Genome Database disease ontology annotations

A rhinitis that is an allergic inflammation and irritation of the nasal airways involving sneezing, runny nose, nasal congestion, itching and tearing of the eyes caused by exposure to an allergen such as pollen, dust, mold, animal dander and droppings of cockroaches or house dust mites.

Identifier: DOID:4481
Synonyms: allergic rhinitides; ALRH; atopic rhinitis; non-seasonal allergic rhinitis; perenial allergic rhinitis; pollenosis
Parent terms: is a respiratory allergy; is a rhinitis
Child terms with annotated genes: Allergic Rhinoconjunctivitis (5); Perennial Allergic Rhinitis (31); Seasonal Allergic Rhinitis (24)
Evidence codes: IDA direct assay; IEP expression pattern; IMP mutant phenotype; ISO sequence orthology

Genes annotated directly (88):
- Col2a1 (collagen, type II, alpha 1): ISO from ClinVar PMID:25741868
- Pon1 (paraoxonase 1): severity, ISO PMID:23406590
- Cldn3 (claudin 3): ISO from CTD PMID:33441633
- Adnp (activity-dependent neuroprotective protein): ISO from ClinVar PMID:28492532
- Ctla4 (cytotoxic T-lymphocyte-associated protein 4): ISO PMID:23663310 | treatment, IDA PMID:10436391
- Il13ra2 (interleukin 13 receptor, alpha 2): ISO PMID:21462799
- Il2 (interleukin 2): ISO PMID:12592663
- Nlrc4 (NLR family, CARD domain containing 4): ISO from ClinVar PMID:28492532
- Nod2 (nucleotide-binding oligomerization domain containing 2): ISO PMID:23858718
- Flg (filaggrin): susceptibility, ISO PMID:21219289
- Il18 (interleukin 18): severity, ISO PMID:22840759
- Ppp2r5d (protein phosphatase 2, regulatory subunit B', delta): ISO from ClinVar PMID:25741868
- Pstpip1 (proline-serine-threonine phosphatase-interacting protein 1): ISO from ClinVar PMID:25741868
- Hrh1 (histamine receptor H1): ISO from CTD PMID:23333628
- Cldn7 (claudin 7): ISO from CTD PMID:33441633
- Il17f (interleukin 17F): ISO PMID:19968632
- Ighe (Immunoglobulin heavy constant epsilon): ISO PMID:25171866
- Scn2a (sodium channel, voltage-gated, type II, alpha): ISO from ClinVar PMID:22495306
- Asxl2 (ASXL transcriptional regulator 2): ISO from ClinVar PMID:27693232
- F2 (coagulation factor II): ISO PMID:21711961
- Il4 (interleukin 4): ISO from CTD PMID:36127783 | severity, ISO PMID:30170133 | susceptibility, ISO PMID:30170133 | treatment, ISO PMID:14653048; ISO PMID:24620662; ISO PMID:8908280; 1 more
- Ltc4s (leukotriene C4 synthase): ISO PMID:16730545
- Xpc (xeroderma pigmentosum, complementation group C): severity, ISO PMID:35693108
- Abca4 (ATP-binding cassette, sub-family A member 4): ISO from ClinVar PMID:11017087
- Il5 (interleukin 5): treatment, ISO PMID:23934070; ISO PMID:24620662
- Tlr2 (toll-like receptor 2): IDA PMID:18381801; ISO PMID:18219831; ISO PMID:22555057 | severity, ISO PMID:22402138
- Mrc1 (mannose receptor, C type 1): ISO from CTD PMID:36127783
- Tnfrsf13b (tumor necrosis factor receptor superfamily, member 13b): ISO from ClinVar PMID:16007086
- Il12rb1 (interleukin 12 receptor, beta 1): ISO PMID:24997981
- Hmox1 (heme oxygenase 1): ISO from CTD PMID:36127783
- Ear1 (eosinophil-associated, ribonuclease A family, member 1): treatment, ISO PMID:34799307
- Gjb2 (gap junction protein, beta 2): ISO from ClinVar PMID:10204859
- Adamts18 (ADAM metallopeptidase with thrombospondin type 1 motif 18): ISO from ClinVar PMID:25741868
- Chit1 (chitinase 1): ISO PMID:20422678
- Tlr7 (toll-like receptor 7): sexual dimorphism, ISO PMID:22857391
- Ercc1 (excision repair cross-complementing rodent repair deficiency, complementation group 1): susceptibility, ISO PMID:35693108
- Muc5ac (mucin 5, subtypes A and C, tracheobronchial/gastric): ISO PMID:22972875
- Gria2 (glutamate receptor, ionotropic, AMPA2 (alpha 2)): ISO from CTD PMID:34624383
- Clec16a (C-type lectin domain family 16, member A): ISO PMID:32082391
- H2-M3 (histocompatibility 2, M region locus 3): ISO PMID:20487636
- Il25 (interleukin 25): ISO PMID:19968632
- Ptgs2 (prostaglandin-endoperoxide synthase 2): ISO from CTD PMID:16979129
- Serpine1 (serine (or cysteine) peptidase inhibitor, clade E, member 1): IEP PMID:21339035
- Nos2 (nitric oxide synthase 2, inducible): IEP PMID:14587983; ISO PMID:12778764 | treatment, IEP PMID:26489077
- Tacr1 (tachykinin receptor 1): ISO PMID:12768696
- Ccl26 (C-C motif chemokine ligand 26): ISO PMID:23883806
- Npsr1 (neuropeptide S receptor 1): ISO PMID:23663310
- Nod1 (nucleotide-binding oligomerization domain containing 1): ISO PMID:23858718
- Wdr36 (WD repeat domain 36): susceptibility, ISO PMID:32082391
- Crlf2 (cytokine receptor-like factor 2): severity, ISO PMID:29413340
- Tlr8 (toll-like receptor 8): sexual dimorphism, ISO PMID:22857391
- Fcgr4 (Fc receptor, IgG, low affinity IV): susceptibility, ISO PMID:18199088
- Dyrk1a (dual-specificity tyrosine phosphorylation regulated kinase 1a): ISO from ClinVar PMID:25533962
- Gata2 (GATA binding protein 2): ISO from ClinVar PMID:25741868
- Dnah11 (dynein, axonemal, heavy chain 11): ISO from ClinVar PMID:25741868
- Stxbp1 (syntaxin binding protein 1): ISO from ClinVar PMID:25473036
- Ocln (occludin): ISO from CTD PMID:33441633
- Emsy (EMSY, BRCA2-interacting transcriptional repressor): severity, ISO PMID:30170133 | susceptibility, ISO PMID:30170133
- Cxcr1 (C-X-C motif chemokine receptor 1): ISO PMID:12532104 | treatment, ISO PMID:14688334
- Abcb1a (ATP-binding cassette, sub-family B member 1A): severity, ISO PMID:24040855
- Setbp1 (SET binding protein 1): ISO from ClinVar PMID:21037274
- Cat (catalase): ISO from CTD PMID:29028686
- Tlr4 (toll-like receptor 4): ISO PMID:22555057; ISO PMID:22577387 | severity, ISO PMID:22402138 | susceptibility, ISO PMID:23639307 | treatment, ISO PMID:17069098
- Itgb2 (integrin beta 2): treatment, ISO PMID:12046991
- Cd40lg (CD40 ligand): ISO PMID:19086656
- Cxcr2 (C-X-C motif chemokine receptor 2): ISO PMID:12532104
- Rora (RAR-related orphan receptor alpha): ameliorates, ISO PMID:35636076
- Il1b (interleukin 1 beta): ISO PMID:7750009
- Il13 (interleukin 13): ISO from CTD | susceptibility, ISO from OMIM; ISO PMID:17091279; ISO PMID:22852128; 1 more
- Scgb3a2 (secretoglobin, family 3A, member 2): susceptibility, ISO PMID:21410962
- Il10 (interleukin 10): ISO PMID:23883806; ISO from CTD PMID:36127783 | treatment, IDA PMID:23253209
- Gria1 (glutamate receptor, ionotropic, AMPA1 (alpha 1)): ISO from CTD PMID:34624383
- Ldlr (low density lipoprotein receptor): ISO from ClinVar PMID:20145306
- Bcl2 (B cell leukemia/lymphoma 2): ISO PMID:15362690
- Dnah5 (dynein, axonemal, heavy chain 5): ISO PMID:32082391
- Ccl11 (C-C motif chemokine ligand 11): treatment, ISO PMID:23089405
- Scgb1a1 (secretoglobin, family 1A, member 1): IEP PMID:17882576
- Ifng (interferon gamma): ISO from CTD PMID:29871060 | treatment, ISO PMID:12787306; ISO PMID:18510219
- Irak4 (interleukin-1 receptor-associated kinase 4): sexual dimorphism, ISO PMID:21738793 | susceptibility, ISO PMID:21738793
- Il17a (interleukin 17A): ISO PMID:19968632; ISO PMID:21535180 | susceptibility, ISO PMID:22507625
- Lpp (LIM domain containing preferred translocation partner in lipoma): ISO PMID:32082391
- Cd40 (CD40 antigen): ISO PMID:19086656
- Muc1 (mucin 1, transmembrane): ISO PMID:31425778 | severity, ISO PMID:31425778
- Tlr9 (toll-like receptor 9): ISO PMID:22577387
- Trpa1 (transient receptor potential cation channel, subfamily A, member 1): treatment, IMP PMID:33774861
- Prkg1 (protein kinase, cGMP-dependent, type I): ISO PMID:24012634
- Tslp (thymic stromal lymphopoietin): ISO PMID:19968632 | treatment, ISO PMID:27012942
- Tgfb1 (transforming growth factor, beta 1): treatment, ISO PMID:31368266

Genes annotated directly: ISO from ClinVar (4):
- Asxl3 (ASXL transcriptional regulator 3)
- Ctcf (CCCTC-binding factor)
- Grin2b (glutamate receptor, ionotropic, NMDA2B (epsilon 2))
- Papss1 (3'-phosphoadenosine 5'-phosphosulfate synthase 1)

Shown not to apply (4):
- Il13 : no association, ISO PMID:12928861
- Ace (angiotensin I converting enzyme): no association, ISO PMID:15112973
- Il18 : no association, ISO PMID:22840759
- Tlr4 : no association, ISO PMID:19763595

Further genes annotated to more specific terms (39):
Nos3, H2-Ab1, Kdr, Glcci1, Bdnf, Tns1, Vegfa, Egr1, Nr3c1, F2rl1, Ccl2, Cyp2c66, Cma1, Ptgs1, Apoa4, Alox5, Ccl5, Cyp2c38, Fga, Ccr2, Alb, Il3, Mmp2, Gsto1, Alox5ap,
Ccr5, Il1a, Icam1, Ifngr1, Cd86, Pparg, Il1r1, Mmp9, Gstp1, Tnc, Tlr3, Adipoq, Chia1, Tbxa2r
